pigment metabolic process
Aspergillus nidulans FGSC A4, Gene Ontology annotations

The chemical reactions and pathways involving pigment, any general or particular coloring matter in living organisms, e.g. melanin.

Identifier: GO:0042440
Synonyms: pigment metabolism
Parent terms: is a metabolic process
Child terms with annotated genes: melanin metabolic process (1); heme metabolic process (10); pigment metabolic process involved in pigmentation (3); pigment biosynthetic process (15)
Aspect: biological process
Evidence codes: IEA electronic annotation

Genes annotated directly (3):
- ANIA_00878 (protein lccD): involved in, IEA
- ANIA_00901 (protein tilA): involved in, IEA
- yA (laccase yA): involved in, IEA

Further genes annotated to more specific terms (16):
- ANIA_07902 (protein dbaH)
- cox10 (protoheme IX farnesyltransferase)
- ANIA_02733 (uroporphyrinogen decarboxylase HEM12)
- cox15 (cytochrome c oxidase assembly protein cox15)
- wetA (developmental regulatory protein WetA)
- ctpA (protein ygA)
- ayg1 (heptaketide hydrolyase ayg1)
- hem13 (coproporphyrinogen oxidase)
- ivoA (uncharacterized protein)
- ANIA_04774 (uroporphyrinogen-III C-methyltransferase)
- ANIA_07752 (ferrochelatase HEM15)
- wA
- ANIA_01403 (porphobilinogen synthase HEM2)
- hemA (5-aminolevulinic acid synthase HemA)
- ANIA_00121 (hydroxymethylbilane synthase hemC)
- ANIA_06710 (bifunctional precorrin-2 dehydrogenase/sirohydrochlorin ferrochelatase MET8)
